Phenotype: decreased pituitary gland weight
Species: Rattus norvegicus
Database: Rat Genome Database, Mammalian Phenotype annotations
Description: reduction in the average weight of the compound gland suspended from the base of the hypothalamus
Identifier: MP:0008938
Synonyms: reduced pituitary gland weight; reduced pituitary weight
Parent terms: is a small pituitary gland; is a abnormal pituitary gland weight

Genes whose perturbation gives this phenotype (1):
- Wwox (WW domain-containing oxidoreductase): PMID:18676360
